# Right ventricular hypertrophy

Organism: Homo sapiens
Source: Human Phenotype Ontology gene annotations

In this case the right ventricle is more muscular than normal, causing a characteristic boot-shaped (coeur-en-sabot) appearance as seen on anterior- posterior chest x-rays. Right ventricular hypertrophy is commonly associated with any form of right ventricular outflow obstruction or pulmonary hypertension, which may in turn owe its origin to left-sided disease. The echocardiographic signs are thickening of the anterior right ventricular wall and the septum. Cavity size is usually normal, or slightly enlarged. In many cases there is associated volume overload present due to tricuspid regurgitation, in the absence of this, septal motion is normal.

Genes with this phenotype in their diseases (33):
- SLC25A12 (solute carrier family 25 member 12): developmental and epileptic encephalopathy, 39 (OMIM:612949, 1/2)
- LAMB2 (laminin subunit beta 2): Synaptic congenital myasthenic syndrome (ORPHA:98915, very rare)
- FOXF1 (forkhead box F1): alveolar capillary dysplasia with misalignment of pulmonary veins (OMIM:265380, 2/37)
- SGCG (sarcoglycan gamma): Gamma-sarcoglycan-related limb-girdle muscular dystrophy R5 (ORPHA:353, frequent)
- NONO (non-POU domain containing octamer binding): Macrocephaly-intellectual disability-left ventricular non compaction syndrome (ORPHA:466791, occasional); intellectual developmental disorder, X-linked, syndromic 34 (OMIM:300967, 1/3)
- PLXND1 (plexin D1): Common arterial trunk (ORPHA:3384, frequent)
- MYH7 (myosin heavy chain 7): Classic multiminicore myopathy (ORPHA:324604, occasional)
- NPHP3 (nephrocystin 3): Meckel syndrome 7 (OMIM:267010, 1/7)
- SELENON (selenoprotein N): Classic multiminicore myopathy (ORPHA:324604, occasional)
- PIGN (phosphatidylinositol glycan anchor biosynthesis class N): Multiple congenital anomalies-hypotonia-seizures syndrome (ORPHA:280633, occasional)
- SCO2 (synthesis of cytochrome C oxidase 2): cardioencephalomyopathy, fatal infantile, due to cytochrome c oxidase deficiency 1 (OMIM:604377, 1/2)
- KDM6A (lysine demethylase 6A): Kabuki syndrome 1 (OMIM:147920, 1/29)
- VIPAS39 (VPS33B interacting protein, apical-basolateral polarity regulator, spe-39 homolog): arthrogryposis, renal dysfunction, and cholestasis 2 (OMIM:613404)
- GNPTAB (N-acetylglucosamine-1-phosphate transferase subunits alpha and beta): Mucolipidosis type III alpha/beta (ORPHA:423461, occasional)
- LTBP4 (latent transforming growth factor beta binding protein 4): cutis laxa with severe pulmonary, gastrointestinal and urinary anomalies (OMIM:613177, 1/4)
- SOX17 (SRY-box transcription factor 17): primary pulmonary hypertension 7 (OMIM:621248, 5/5)
- CAPNS1 (calpain small subunit 1): primary pulmonary hypertension 6 (OMIM:620777, 2/3)
- KMT2D (lysine methyltransferase 2D): choanal atresia-athelia-hypothyroidism-delayed puberty-short stature syndrome (OMIM:620186, 1/9); Kabuki syndrome 1 (OMIM:147920, 1/29)
- FBXL4 (F-box and leucine rich repeat protein 4): mitochondrial DNA depletion syndrome 13 (OMIM:615471, 2/9)
- BMPR2 (bone morphogenetic protein receptor type 2): pulmonary hypertension, primary, 1 (OMIM:178600, very frequent)
- COLQ (collagen like tail subunit of asymmetric acetylcholinesterase): Synaptic congenital myasthenic syndrome (ORPHA:98915, very rare)
- STAMBP (STAM binding protein): microcephaly-capillary malformation syndrome (OMIM:614261)
- NOTCH1 (notch receptor 1): Adams-Oliver syndrome 5 (OMIM:616028)
- IPO8 (importin 8): VISS syndrome (OMIM:619472, 1/9)
- GPC3 (glypican 3): Simpson-Golabi-Behmel syndrome type 1 (OMIM:312870, 1/6)
- ALPK3 (alpha kinase 3): cardiomyopathy, familial hypertrophic 27 (OMIM:618052, 6/7)
- VPS33B (VPS33B late endosome and lysosome associated): arthrogryposis, renal dysfunction, and cholestasis 1 (OMIM:208085)
- DYSF (dysferlin): Dysferlin-related limb-girdle muscular dystrophy R2 (ORPHA:268, occasional)
- TTN (titin): Classic multiminicore myopathy (ORPHA:324604, occasional)
- SFTPB (surfactant protein B): Neonatal acute respiratory distress syndrome due to SP-B deficiency (ORPHA:217563, occasional)
- COL13A1 (collagen type XIII alpha 1 chain): Synaptic congenital myasthenic syndrome (ORPHA:98915, very rare)
- GTPBP3 (GTP binding protein 3, mitochondrial): Combined oxidative phosphorylation defect type 23 (ORPHA:444013, occasional)
- PIGA (phosphatidylinositol glycan anchor biosynthesis class A): multiple congenital anomalies-hypotonia-seizures syndrome 2 (OMIM:300868, 1/1)

Genes in whose patients this phenotype was looked for and not seen (1):
- SGCG : autosomal recessive limb-girdle muscular dystrophy type 2C (OMIM:253700, 0/5)

Identifier: HP:0001667
Synonyms: Heart right ventricle hypertrophy
Parent terms: is a Abnormal right ventricle morphology; is a Ventricular hypertrophy
